Disease: salpingitis
Species: Xenopus laevis
Database: Alliance of Genome Resources disease annotations
Description: A fallopian tube disease that is characterized by inflammation of the fallopian tube.
Identifier: DOID:5733
Synonyms: salpingitides
Parent terms: is a pelvic inflammatory disease; is a fallopian tube disease
Evidence codes: IEA electronic annotation

Associated genes (2):
- cftr.L (cystic fibrosis transmembrane conductance regulator L homeolog): marker via orthology, IEA based on CFTR (Hsa)
- cftr.S (cystic fibrosis transmembrane conductance regulator S homeolog): marker via orthology, IEA based on CFTR (Hsa)
